Organism: Homo sapiens
Source: Enrichr library Rare Diseases AutoRIF Gene Lists
Set type: genes associated with a disease
Resource: https://amp.pharm.mssm.edu/geneshot/

Genes (118):
ABO, ABR, ACD, ACTA2, AFM, AIPL1, AKAP13, ALK, ANG, AQP5, ARC, ATR, AXL, BAD, BANP, BAX, BCR, BOLL, C3, CAD, CASP3, CAST, CCL5, CD34, CD68,
CIC, COL4A3, COL4A4, COL5A1, COL8A2, CPD, CRB1, CTSG, CXCL8, DCT, DOCK9, DPT, ECD, EGF, EPCAM, ERG, F12, FAS, FBN1, FES, FNDC3B, FRY, GAL, GAPDH, HGF,
HLA-A, HLA-B, HP, ICAM1, IDE, IL17C, IL1A, IL1B, IL1RN, IL6, IPO5, ITCH, KARS1, KERA, KIT, KRT12, KY, LOX, LTF, LUM, MAF, MALL, MKI67, MMP1, MMP9,
MOK, MPDZ, MSC, MTOR, MVP, NGF, NPL, PBK, POLE, POR, PRDM5, PSD, RAB3GAP1, REN, RHO, RPE65, RXRA, SAG, SFRP1, SLC2A10, SLC4A11, SMAD2, SMAD3, SOD1, SP1,
SRI, SRL, STAR, STK24, TG, TGFB1, TGFB2, TGFB3, TGFBI, THBS1, TIMP1, TIMP3, TNF, TTPA, VIP, VSX1, ZEB1, ZNF469

Gene list: Keratoconus
